Kinase: CAMK2B (calcium/calmodulin dependent protein kinase II beta)
Species: Homo sapiens
Database: PTMsigDB
Category: kinase substrate sites from in vitro kinase-to-phosphosite screens

Substrates and sites (84):
- PPP1R2 (protein phosphatase 1 regulatory inhibitor subunit 2): S121
- CNOT12 (CCR4-NOT transcription complex subunit 12): S1620; S899; S920
- EPRS1 (glutamyl-prolyl-tRNA synthetase 1): S747
- ABCF1 (ATP binding cassette subfamily F member 1): S140; S105; S109; S595; T108
- EPB41 (erythrocyte membrane protein band 4.1): T859
- SNU13 (small nuclear ribonucleoprotein 13): S122
- GFPT1 (glutamine--fructose-6-phosphate transaminase 1): S243
- YAP1 (Yes1 associated transcriptional regulator): S109
- IKBKG (inhibitor of nuclear factor kappa B kinase regulatory subunit gamma): S196
- EPS8L2 (EPS8 signaling adaptor L2): S709
- PGD (phosphogluconate dehydrogenase): S116
- DFFA (DNA fragmentation factor subunit alpha): S28
- NUCLEOLIN (nucleolin multifunctional protein): S580
- PEBP1 (phosphatidylethanolamine binding protein 1): S54
- ARFGAP2 (ARF GTPase activating protein 2): S261
- ABCC1 (ATP binding cassette subfamily C member 1 (ABCC1 blood group)): S800
- EIF3G (eukaryotic translation initiation factor 3 subunit G): S189
- PA2G4 (proliferation-associated 2G4): S383
- RBM10 (RNA binding motif protein 10): S732
- KIF5B (kinesin family member 5B): S950
- BCLAF1 (BCL2 associated transcription factor 1): S196
- RPL13 (ribosomal protein L13): S106
- EIF2A (eukaryotic translation initiation factor 2A): S501
- C2CD5 (C2 calcium dependent domain containing 5): S305
- HSPA4L (heat shock protein family A (Hsp70) member 4 like): S579; S586
- DYNLL1 (dynein light chain LC8-type 1): S14
- HDGFL2 (HDGF like 2): S395; S399
- PEA15 (proliferation and apoptosis adaptor protein 15): S116
- LRRFIP2 (LRR binding FLII interacting protein 2): S18
- YBX1 (Y-box binding protein 1): S167
- RPL10A (ribosomal protein L10a): S2; S3
- NSFL1C (NSFL1 cofactor): S192
- UBA5 (ubiquitin like modifier activating enzyme 5): S45
- WASHC2C (WASH complex subunit 2C): S975; S976
- MFAP1 (microfibril associated protein 1): S132; S133
- GIT1 (GIT ArfGAP 1): S592
- NUCKS1 (nuclear casein kinase and cyclin dependent kinase substrate 1): S113
- PROSER2 (proline and serine rich 2): T45
- AKAP12 (A-kinase anchoring protein 12): S143
- PDCD4 (programmed cell death 4): S76
- CSDE1 (cold shock domain containing E1): T761
- WASHC2A (WASH complex subunit 2A): S1032; S1033
- KIAA1143 (KIAA1143): S146
- XRCC6 (X-ray repair cross complementing 6): S477; S6
- H1-10 (H1.10 linker histone): S2
- TPI1 (triosephosphate isomerase 1): S198
- SNRPE (small nuclear ribonucleoprotein polypeptide E): S89
- LRPAP1 (LDL receptor related protein associated protein 1): S247
- EIF5B (eukaryotic translation initiation factor 5B): S183
- EIF3C (eukaryotic translation initiation factor 3 subunit C): S39
- TRIM28 (tripartite motif containing 28): S471
- EIF4B (eukaryotic translation initiation factor 4B): T205
- SERBP1 (SERPINE1 mRNA binding protein 1): S199; S391; S394
- SLK (STE20 like kinase): T1202
- TJP1 (tight junction protein 1): S1031
- PIP5K1A (phosphatidylinositol-4-phosphate 5-kinase type 1 alpha): S473
- AARSD1 (alanyl-tRNA synthetase domain containing 1): S174
- JPT1 (Jupiter microtubule associated homolog 1): S42
- PLIN3 (perilipin 3): S136
- CAMK2A (calcium/calmodulin dependent protein kinase II alpha): T305; T306
- SURF2 (surfeit 2): S183
- ATF2 (activating transcription factor 2): S62
- P0DMV8-2: S576
- INF2 (inverted formin 2): S1194
- PALLD (palladin, cytoskeletal associated protein): S479
- EIF3E (eukaryotic translation initiation factor 3 subunit E): S442
- YBX3 (Y-box binding protein 3): S370; S203
- TBC1D5 (TBC1 domain family member 5): S539
- CAMK2B (calcium/calmodulin dependent protein kinase II beta): T306; T307; T311
- HNRNPK (heterogeneous nuclear ribonucleoprotein K): S396
- UBAP2L (ubiquitin associated protein 2 like): S845
- ZRANB2 (zinc finger RANBP2-type containing 2): S188
- HNRNPH1 (heterogeneous nuclear ribonucleoprotein H1): S23
- HNRNPM (heterogeneous nuclear ribonucleoprotein M): S579
- HNRNPU (heterogeneous nuclear ribonucleoprotein U): S59
- GTF2F1 (general transcription factor IIF subunit 1): T156
- FHL2 (four and a half LIM domains 2): S238
- MYO1E (myosin IE): S1002
- MCM2 (minichromosome maintenance complex component 2): S139
- ZNF593 (zinc finger protein 593): S98
- NELFE (negative elongation factor complex member E): S131
- SNRNP70 (small nuclear ribonucleoprotein U1 subunit 70): S410
- CAMSAP2 (calmodulin regulated spectrin associated protein family member 2): S1286
- CAPZA1 (capping actin protein of muscle Z-line subunit alpha 1): S106
